CTD Gene-Chemical Interactions
Organism: Homo sapiens
Source: Harmonizome
Chemical-gene interactions curated from literature

GSTP1, SLC22A2 (Gentian Violet)
ABCC4 (Piperacillin; A penicillin that has formula C23H27N5O7S. (Chemical Entities of Biological Interest Ontology, CHEBI_8232))
SLC6A2 (Protriptyline; An organic tricyclic compound that has formula C19H21N. (Chemical Entities of Biological Interest Ontology, CHEBI_8597))
IFNG, IL4 (dibenzothiazyl disulfide)
CXCL8, CYP3A4 (Penicillin V)
CASP3 (buthionine)
IL6 (Barium Sulfate)
ALB (gold cyanide)
TTR (pentabromophenol)
ADRA1A, AMY1A, CYP3A4, SLC22A2 (Granisetron)
FKBP1B, NCF2, PRKCE (1-(methanesulfonamido-1-naphthyloxy)-2-(N-(4-methane sulfonamidophenethyl)-N-acetamido)ethane)
CYP2C19, CYP3A4 (Hexobarbital)
CD86, CXCL2, IL1A (ethylene dimethacrylate)
CYP1A1, CYP1A2 (musk xylene; A C-nitro compound that is m-xylene bearing three nitro substituents at positions 2, 4 and 6 as well as a tert-butyl group at position 5. (Chemical Entities of Biological Interest Ontology, CHEBI_77320))
NOS3 (7,8-dihydrobiopterin; A dihydropterin that is biopterin dihydrogenated at positions 7 and 8. (Chemical Entities of Biological Interest Ontology, CHEBI_64277))
SLC22A6, SLC22A8 (cefdinir; A cephalosporin compound having 7beta-2-(2-amino-thiazol-4-yl)-2-[(Z)-hydroxyimino]-acetylamino- and 3-vinyl side groups. (Chemical Entities of Biological Interest Ontology, CHEBI_3485))
FOS, FSHB, HCRT, HCRTR1, LHB (1-(2-methylbenzoxazol-6-yl)-3-(1,5)naphthyridin-4-yl urea)
AKT1, MAPK8, RAC1 (aplidine)
GFAP, OCLN, SLC2A1, SLC6A3, TJP1 (Trehalose)
CCL2, RS1 (Dibutyryl Cyclic GMP)
EGFR, IGFBP5, KLK1, SRC (benzamidine; A carboxamidine that is benzene carrying an amidino group. (Chemical Entities of Biological Interest Ontology, CHEBI_41033))
GSTA3, GSTM2, PARP1, TP53 (Cibacron Blue F 3GA)
APOE, CLU, IL4R, SLC1A2 (Penicillins)
FLT4, MAPK1, MAPK3 (Antifungal Agents; An antimicrobial agent that destroys fungi by suppressing their ability to grow or reproduce. Antifungal agents differ from industrial fungicides in that they defend against fungi present in human or animal tissues. (Chemical Entities of Biological Interest Ontology, CHEBI_35718))
CKM (Carbimazole)
ABCB1, AGT, REN (aliskiren)
CAT, CYP2B6, CYP2E1, POR (tirapazamine; A member of the class of benzotriazines that is 1,2,4-benzotriazine carrying an amino substituent at position 3 and two oxido substituents at positions 1 and 4. (Chemical Entities of Biological Interest Ontology, CHEBI_78887))
ARC (1-(1-dimethylaminomethyl-5-methoxybenzocyclobutan-1-yl)cyclohexanol)
EEF2, VEGFA (Coptidis rhizoma extract)
CA1, CA2, CA9, CYP2E1, PON1 (Sulfhydryl Compounds)
